Organism: Caenorhabditis briggsae
Source: WormBase development annotations

Genes expressed at this stage (2):
- Cbr-ges-1 (Protein CBR-GES-1): WBPaper00004994
- Cbr-hda-1 (Protein CBR-HDA-1): WBPaper00043890

Life stage: fully-elongated embryo Ce
620-800min(hatch) after first cleavage at 20 Centigrade. Cell number remains at ~560 cells, with some new cells generated and some cells go through programmed cell death. A stage after elongation is over. The last stage of embryogenesis. Also called pre-hatched embryo, late embryo or morphogenetic embryo.
Identifier: WBls:0000021
Synonyms: late embryo; morphogenetic stage; pre-hatched embryo
Parent terms: is a occurrent; is a C. elegans life stage occurring during fully-elongated embryo; part of embryo Ce
